GO term: postsynaptic recycling endosome
Species: Canis lupus familiaris
Database: Gene Ontology annotations
Description: A recycling endosome of the postsynapse. In postsynaptic terminals with dendritic spines, it is typically located at the base of a dendritic spine. It is involved in recycling of neurotransmitter receptors to the postsynaptic membrane. In some cases at least, this recycling is activated by postsynaptic signaling and so can play a role in long term potentiation.
Identifier: GO:0098837
Synonyms: postsynaptic recycling outpost
Parent terms: is a recycling endosome; is a postsynaptic endosome
Child terms with annotated genes: postsynaptic recycling endosome membrane (1)
Aspect: cellular component
Evidence codes: IBA biological aspect of ancestor; IEA electronic annotation

Genes annotated directly (7):
- GRIPAP1 (GRIP1 associated protein 1): located in, IEA
- RAB11A (RAB11A, member RAS oncogene family): is active in, IBA; IEA
- VPS26B (VPS26, retromer complex component B): is active in, IEA
- AP3M1 (adaptor related protein complex 3 subunit mu 1): is active in, IEA
- SNX27 (sorting nexin 27): is active in, IEA
- AKAP5 (A-kinase anchoring protein 5): located in, IEA
- STX12 (syntaxin 12): is active in, IBA | located in, IEA

Further genes annotated to more specific terms (1):
- RAB11FIP3 (RAB11 family interacting protein 3)
